# fzd7b

Organism: Danio rerio
Source: FishEnrichr library GO Biological Process 2018
Set type: genes annotated to a Gene Ontology biological process

Genes (16):
- ptprea (protein tyrosine phosphatase receptor type Ea)
- mxtx2 (mix-type homeobox gene 2)
- dvl3a (dishevelled segment polarity protein 3a)
- ptpreb (protein tyrosine phosphatase receptor type Eb)
- pigp (phosphatidylinositol glycan anchor biosynthesis, class P)
- gna13b (G protein subunit alpha 13b)
- vangl2 (VANGL planar cell polarity protein 2)
- pcare1 (photoreceptor cilium actin regulator 1)
- gna13a (G protein subunit alpha 13a)
- setdb2 (SET domain bifurcated histone lysine methyltransferase 2)
- hipk2 (homeodomain interacting protein kinase 2)
- iqgap3 (IQ motif containing GTPase activating protein 3)
- dsc2l (desmocollin 2 like)
- fzd7a (frizzled class receptor 7a)
- dcn (decorin)
- invs (inversin)
